regulation of platelet aggregation
Xenopus tropicalis, Gene Ontology annotations

Any process that modulates the rate, frequency or extent of platelet aggregation. Platelet aggregation is the adhesion of one platelet to one or more other platelets via adhesion molecules.

Identifier: GO:0090330
Parent terms: is a regulation of platelet activation; is a regulation of homotypic cell-cell adhesion
Regulates: regulates platelet aggregation
Child terms with annotated genes: negative regulation of platelet aggregation (1); positive regulation of platelet aggregation (1)
Aspect: biological process
Evidence codes: IBA biological aspect of ancestor

Genes annotated directly: involved in, IBA (4):
- cbl (Cbl proto-oncogene, E3 ubiquitin protein ligase)
- cela2a (chymotrypsin like elastase 2A)
- LOC101734343 (chymotrypsin-like elastase family member 2A)
- LOC116412071 (chymotrypsin-like elastase family member 2A)

Further genes annotated to more specific terms (2):
mfsd2b, tmx1
